lck
Homo sapiens, Harmonizome dataset GeneRIF Biological Term Annotations

LCK proto-oncogene, Src family tyrosine kinase. This gene is a member of the Src family of protein tyrosine kinases (PTKs). The encoded protein is a key signaling molecule in the selection and maturation of developing T-cells. It contains N-terminal sites for myristylation and palmitylation, a PTK domain, and SH2 and SH3 domains which are involved in mediating protein-protein interactions with phosphotyrosine-containing and proline-rich motifs, respectively. The protein localizes to the plasma membrane and pericentrosomal vesicles, and binds to cell surface receptors, including CD4 and CD8, and other signaling molecules. Multiple alternatively spliced variants, encoding the same protein, have been described. [provided by RefSeq, Jul 2008] (NCBI Entrez Gene Database, 3932)

Set type: biological term
Association: gene-biological term associations from literature-supported statements describing functions of genes
Measurement: association by literature curation

Genes (57):
ABL1, ADAM15, ANXA2, BCL3, C1QBP, CBL, CD2, CD247, CD28, CD4, CD48, CD81, CD8A, CFTR, CXCL12, DLG1, EZR, FAS, FOXP3, FYN, GNAQ, GRB2, HAVCR2, HCK, IGF2R,
ITK, KHDRBS1, KMT2A, LAT, LCK, LCP2, LGALS1, MAL, MMP9, NFATC2, NUP214, PIK3CG, PRKCQ, PRKD2, PTK2, PTPN22, PTPRC, RAF1, RHOH, SH2B2, SH2D1A, SH2D2A, SHC1, SLAMF6, SOCS1,
STAT3, SYK, TNFSF10, VAV1, VAV3, ZAP70, ZDHHC2
